# Alexander disease

Organism: Homo sapiens
Source: Alliance of Genome Resources disease annotations
Evidence codes: IAGP association of genotype and phenotype; IEA electronic annotation

A leukodystrophy that is characterized by the destruction of white matter and the formation of Rosenthal fibers consisting of abnormal clumps of protein that accumulate in astrocytes.

Associated genes (1):
- GFAP (glial fibrillary acidic protein): implicated via orthology, IEA based on Gfap (Mmu) | implicated, IAGP

Identifier: DOID:4252
Synonyms: Alexander's disease; Alexanders disease; Alexanders Leukodystrophy; ALXDRD; Demyelinogenic Leukodystrophy; dysmyelinogenic leukodystrophy
Parent terms: is a autosomal dominant disease; is a leukodystrophy; is a Nervous System Heredodegenerative Disorders
